Organism: Mus musculus
Source: MSigDB 2026.2.Mm, GO biological process

Members (25):
Asph, Plcb3, Pik3c2a, Ptafr, Irag1, Plcg1, Plcl2, Plch1, Pik3cb, Pik3c3, Plch2, Pik3cd, Pik3c2g, Plcg2, Pik3ca, Synj1, Plce1, Mtmr14, Pi4kb, Pi4ka, Plcb1, Pik3c2b, Plcl1, Plcb2, Pik3cg

Gene list: GOBP_PHOSPHATIDYLINOSITOL_MEDIATED_SIGNALING
phosphatidylinositol-mediated signaling
Exact source: GO:0048015
